ALDH6A1 (Homo sapiens): relations recorded in MSigDB transcription factor motif sets

ALDH6A1 has its expression controlled by ARNT; E2F1; E2F4; HNF4A; LEF1; MAX; MYB; MYC; RB1; SREBF1; TFDP1; TFDP2.